Set: PMC8010701 F2
Species: Homo sapiens
Database: Enrichr library PFOCR Pathways 2023
Study: PMC8010701
Set type: genes read from a pathway figure of a published paper
Resource: https://pfocr.wikipathways.org/

Genes (12):
HMGCS1 FDFT1 MVD PMVK MVK HMGCR FDPS KLHL27 CS DHCR7 DHCR24 SQLE
